# Lymphoma, Non-Hodgkin, Familial

Organism: Homo sapiens
Source: DisGeNET, curated associations
Class: Neoplastic Process

Associated genes (22):
- CASP10 (caspase 10): score 0.62; CTD, UNIPROT; 1 papers
- RAD54L (RAD54 like): score 0.60; CTD, GENOMICS_ENGLAND; 0 papers
- BRAF (B-Raf proto-oncogene, serine/threonine kinase): score 0.42; UNIPROT; 1 papers
- BCL2 (BCL2 apoptosis regulator): score 0.40; CTD; 2 papers
- BCL6 (BCL6 transcription repressor): score 0.40; CTD; 1 papers
- CSF3 (colony stimulating factor 3): score 0.39; CTD; 1 papers
- MTHFR (methylenetetrahydrofolate reductase): score 0.37; CTD; 1 papers
- CYP2E1 (cytochrome P450 family 2 subfamily E member 1): score 0.32; CTD; 1 papers
- TYMS (thymidylate synthetase): score 0.32; CTD; 1 papers
- SHMT1 (serine hydroxymethyltransferase 1): score 0.31; CTD; 1 papers
- TFRC (transferrin receptor): score 0.31; CTD; 1 papers
- BCL10 (BCL10 immune signaling adaptor): score 0.31; CTD; 0 papers
- CHEK2 (checkpoint kinase 2): score 0.31; CTD; 1 papers
- BHMT (betaine--homocysteine S-methyltransferase): score 0.30; CTD; 1 papers
- CBS (cystathionine beta-synthase): score 0.30; CTD; 1 papers
- CSF2 (colony stimulating factor 2): score 0.30; CTD; 3 papers
- EPHX1 (epoxide hydrolase 1): score 0.30; CTD; 1 papers
- FPGS (folylpolyglutamate synthase): score 0.30; CTD; 1 papers
- HLA-DRB1 (major histocompatibility complex, class II, DR beta 1): score 0.30; CTD; 1 papers
- IFNA2 (interferon alpha 2): score 0.30; CTD; 1 papers
- PRF1 (perforin 1): score 0.30; CTD; 0 papers
- RAD54B (RAD54 homolog B): score 0.30; CTD; 0 papers

UMLS: C4721532
